Organism: Mus musculus
Source: Rat Genome Database disease ontology annotations
Evidence codes: IAGP association of genotype and phenotype; ISO sequence orthology

Genes annotated directly (1):
- Rps6ka3 (ribosomal protein S6 kinase A3): IAGP from MouseDO; ISO from OMIM; ISO from ClinVar PMID:10094187; 1 more

Disease: Coffin-Lowry syndrome
A syndrome that is characterized by skeletal malformations, growth retardation, hearing deficit, paroxysmal movement disorders, and cognitive impairment in affected males and some carrier females, and has material basis in mutation in the RSK2 gene on chromosome Xp22.
Identifier: DOID:3783
Synonyms: CLS; Coffin syndrome; mental retardation with osteocartilaginous abnormalities
Parent terms: is a X-linked dominant disease; is a syndrome; is a X-Linked Intellectual Developmental Disorders
